Curated Gene Ontology annotations of one organism
Evidence codes: ISS sequence or structural similarity

mitochondrial inner membrane (cellular component, GO:0005743)
- MT-CYB (Cytochrome b): located in, ISS

Organism: Cervus canadensis roosevelti
